Transcription factor: Alx4 (aristaless-like homeobox 4)
Species: Mus musculus
Database: TFLink, small-scale evidence

Targets (1):
- Fgf10 (fibroblast growth factor 10): inferred by curator [TRRUST]; PMID 25673119, 29087512
